Set: arnt
Organism: Homo sapiens
Source: Harmonizome dataset GeneRIF Biological Term Annotations
Set type: biological term
Association: gene-biological term associations from literature-supported statements describing functions of genes
Measurement: association by literature curation
aryl hydrocarbon receptor nuclear translocator. This gene encodes a protein containing a basic helix-loop-helix domain and two characteristic PAS domains along with a PAC domain. The encoded protein binds to ligand-bound aryl hydrocarbon receptor and aids in the movement of this complex to the nucleus, where it promotes the expression of genes involved in xenobiotic metabolism. This protein is also a co-factor for transcriptional regulation by hypoxia-inducible factor 1. Chromosomal translocation of this locus with the ETV6 (ets variant 6) gene on chromosome 12 have been described in leukemias. Alternative splicing results in multiple transcript variants. [provided by RefSeq, Oct 2013] (NCBI Entrez Gene Database, 405)

Genes (18):
- AHR (aryl hydrocarbon receptor)
- AHRR (aryl hydrocarbon receptor repressor)
- ARNT (aryl hydrocarbon receptor nuclear translocator)
- BRCA1 (BRCA1 DNA repair associated)
- CDKN2B (cyclin dependent kinase inhibitor 2B)
- CYP1B1 (cytochrome P450 family 1 subfamily B member 1)
- EGF (epidermal growth factor)
- EP300 (EP300 lysine acetyltransferase)
- EPAS1 (endothelial PAS domain protein 1)
- ESR2 (estrogen receptor 2)
- HIF1A (hypoxia inducible factor 1 subunit alpha)
- JUN (Jun proto-oncogene, AP-1 transcription factor subunit)
- PTGS2 (prostaglandin-endoperoxide synthase 2)
- RELB (RELB proto-oncogene, NF-kB subunit)
- SP1 (Sp1 transcription factor)
- SUMO1 (small ubiquitin like modifier 1)
- TNFRSF8 (TNF receptor superfamily member 8)
- ZBTB17 (zinc finger and BTB domain containing 17)
